Phenotype: Takotsubo cardiomyopathy
Species: Homo sapiens
Database: Human Phenotype Ontology gene annotations
Description: Transient left ventricular apical ballooning syndrome or takotsubo cardiomyopathy is characterized by transient regional systolic dysfunction involving the left ventricular apex and/or mid-ventricle in the absence of obstructive coronary disease on coronary angiography. Patients present with an abrupt onset of angina-like chest pain, and have diffuse T-wave inversion, sometimes preceded by ST-segment elevation, and mild cardiac enzyme elevation.
Identifier: HP:0011665
Synonyms: Broken-heart syndrome
Parent terms: is a Cardiomyopathy

Genes with this phenotype in their diseases (1):
- ADORA2A (adenosine A2a receptor): Acute encephalopathy with biphasic seizures and late reduced diffusion (ORPHA:363549, very rare)
